Organism: Homo sapiens
Source: Enrichr library PFOCR Pathways 2023
Set type: genes read from a pathway figure of a published paper
Resource: https://pfocr.wikipathways.org/

Genes (10):
CD28 CD40 CD80 CD86 FOXP3 GATA3 IL21 STAT3 STAT4 STAT6

Gene list: PMC3988238 F1
Study: PMC3988238
